# maturation of SSU-rRNA from tricistronic rRNA transcript (SSU-rRNA, 5.8S rRNA, LSU-rRNA)

Organism: Saccharomyces cerevisiae S288C
Source: Gene Ontology annotations
Aspect: biological process
Evidence codes: IBA biological aspect of ancestor; IDA direct assay; IEA electronic annotation; IGI genetic interaction; IMP mutant phenotype; ISS sequence or structural similarity; NAS non-traceable author statement; TAS traceable author statement

Any process involved in the maturation of a precursor Small SubUnit (SSU) ribosomal RNA (rRNA) molecule into a mature SSU-rRNA molecule from the pre-rRNA molecule originally produced as a tricistronic rRNA transcript that contains the Small Subunit (SSU) rRNA, 5.8S rRNA, and the Large Subunit (LSU) in that order from 5' to 3' along the primary transcript.

Genes annotated directly (73):
- RIO2 (protein kinase RIO2): involved in, IMP PMID:12612080; IMP PMID:12690111; IMP PMID:15167894; ISS PMID:12612080
- RPS16A (40S ribosomal protein uS9 RPS16A): involved in, IGI with RPS16B PMID:16246728; IBA
- UTP13 (U3 snoRNA-associated protein UTP13): involved in, IMP PMID:12068309
- TSR1 (small subunit rRNA maturation protein TSR1): involved in, IMP PMID:12089522; IMP PMID:15167894; IBA
- FUN12 (translation initiation factor eIF5B): involved in, IMP PMID:22751017
- DHR2 (RNA helicase): involved in, IMP PMID:16449634
- RPS24B (40S ribosomal protein eS24 RPS24B): involved in, IGI with RPS24A PMID:16246728
- NOP7 (mRNA-binding ribosome synthesis protein NOP7): involved in, IMP PMID:12837249
- UTP7 (Utp7p): involved in, IMP PMID:12068309; IBA
- BFR2 (rRNA-processing protein BFR2): involved in, IMP PMID:24357410; IBA
- RPS6A (40S ribosomal protein eS6 RPS6A): involved in, IGI with RPS6B PMID:16246728; IEA
- HAS1 (ATP-dependent RNA helicase HAS1): involved in, IMP PMID:15049817
- UTP5 (Utp5p): involved in, IMP PMID:12068309; IBA
- SAS10 (rRNA-processing protein SAS10): involved in, IMP PMID:12068309; IMP PMID:12837249; IBA
- FAL1 (ATP-dependent RNA helicase FAL1): involved in, IMP PMID:16449634; IMP PMID:31994962
- UTP25 (rRNA-binding ribosome biosynthesis protein UTP25): involved in, IMP PMID:20528918; IMP PMID:20884785; IBA
- RPS24A (40S ribosomal protein eS24 RPS24A): involved in, IGI with RPS24B PMID:16246728
- RPS27B (40S ribosomal protein eS27 RPS27B): involved in, IGI with RPS27A PMID:16246728; IEA
- RPS16B (40S ribosomal protein uS9 RPS16B): involved in, IGI with RPS16A PMID:16246728; IBA
- FAP7 (nucleoside-triphosphatase): involved in, IMP PMID:12837249; IMP PMID:16287850
- UTP9 (Utp9p): involved in, IMP PMID:12068309
- UTP23 (rRNA-binding ribosome biosynthesis protein UTP23): involved in, IMP PMID:12089522; IBA
- NOP14 (snoRNA-binding rRNA-processing protein NOP14): involved in, IMP PMID:12068309
- UTP6 (snoRNA-binding rRNA-processing protein UTP6): involved in, IMP PMID:12068309; IEA; IBA
- RPS23B (40S ribosomal protein uS12 RPS23B): involved in, IGI with RPS23A PMID:16246728
- TSR2 (Tsr2p): involved in, IMP PMID:12837249; IBA
- SLX9 (Slx9p): involved in, IGI with RRP5 PMID:17018574; IMP PMID:17018574; IEA
- SNU13 (RNA binding protein SNU13): involved in, IMP PMID:14730029
- SGD1 (Sgd1p): involved in, IMP PMID:31994962
- RPS1A (40S ribosomal protein eS1 RPS1A): involved in, IGI with RPS1B PMID:16246728
- RPS9B (40S ribosomal protein uS4 RPS9B): involved in, IGI with RPS9A PMID:16246728
- RPS1B (40S ribosomal protein eS1 RPS1B): involved in, IGI with RPS1A PMID:16246728
- RRP3 (RNA-dependent ATPase RRP3): involved in, IMP PMID:16449634
- NAN1 (Nan1p): involved in, IMP PMID:12068309
- RIO1 (protein kinase RIO1): involved in, IDA PMID:11483523; IDA PMID:12612080
- DIP2 (snoRNA-binding rRNA-processing protein DIP2): involved in, IMP PMID:12068309
- UTP30 (Utp30p): involved in, IGI with EMG1 PMID:22588997
- LCP5 (small subunit rRNA maturation protein LCP5): involved in, IBA
- UTP4 (small subunit rRNA maturation protein UTP4): involved in, IMP PMID:12068309; IEA; IBA
- FYV7 (Fyv7p): involved in, IMP PMID:12837249
- HRA1 (ncRNA): involved in, NAS PMID:16537507
- NOP19 (Nop19p): involved in, IMP PMID:12837249
- BUD21 (Bud21p): involved in, IMP PMID:12068309
- RPS13 (40S ribosomal protein uS15 RPS13): involved in, IMP PMID:16246728; IBA
- RPS23A (40S ribosomal protein uS12 RPS23A): involved in, IGI with RPS23B PMID:16246728
- EFG1 (Efg1p): involved in, IMP PMID:12837249; IBA
- RPS14B (40S ribosomal protein uS11 RPS14B): involved in, IMP PMID:15125836; IGI with RPS14A PMID:16246728
- RPS20 (40S ribosomal protein uS10 RPS20): involved in, IMP PMID:16246728
- RPS9A (40S ribosomal protein uS4 RPS9A): involved in, IGI with RPS9B PMID:16246728
- RPS6B (40S ribosomal protein eS6 RPS6B): involved in, IGI with RPS6A PMID:16246728; IEA
- HCR1 (translation initiation factor eIF3 core subunit j): involved in, IMP PMID:11560931
- RPS11B (40S ribosomal protein uS17 RPS11B): involved in, IGI with RPS11A PMID:16246728; IEA
- RRP36 (rRNA-processing protein RRP36): involved in, IMP PMID:12837249; IBA
- PWP2 (snoRNA-binding rRNA-processing protein PWP2): involved in, IMP PMID:12068309; IBA
- DIM1 (putative dimethyladenosine transferase): involved in, IMP PMID:8064863
- RRP12 (mRNA-binding protein RRP12): involved in, TAS PMID:12067653; IMP PMID:12089522
- RPS8B (40S ribosomal protein eS8 RPS8B): involved in, IGI with RPS8A PMID:16246728; IEA
- UTP10 (snoRNA-binding rRNA-processing protein UTP10): involved in, IMP PMID:12068309; IBA
- FAF1 (Faf1p): involved in, IMP PMID:15078877; IMP PMID:15178413; IBA
- UTP15 (snoRNA-binding rRNA-processing protein UTP15): involved in, IMP PMID:12068309
- ECM16 (ATP-dependent RNA helicase ECM16): involved in, IMP PMID:16449634; IBA
- SOF1 (rRNA-processing protein SOF1): involved in, IMP PMID:8508778; IBA
- NOB1 (rRNA-binding endoribonuclease): involved in, IMP PMID:12588997; IMP PMID:15388878
- BMS1 (GTPase BMS1): involved in, IBA
- PRP43 (DEAH-box ATP-dependent RNA helicase PRP43): involved in, IMP PMID:16382143
- RPS27A (40S ribosomal protein eS27 RPS27A): involved in, IGI with RPS27B PMID:16246728; IEA
- RPS14A (40S ribosomal protein uS11 RPS14A): involved in, IMP PMID:15125836; IGI with RPS14B PMID:16246728
- SNR128 (ncRNA): involved in, IMP PMID:2406561; IGI with RDN18-1 PMID:7557394; IGI with RDN18-2 PMID:7557394; IMP PMID:7557394
- RPS11A (40S ribosomal protein uS17 RPS11A): involved in, IGI with RPS11B PMID:16246728; IEA
- FCF1 (rRNA-processing protein FCF1): involved in, IBA
- ENP2 (ribosome biosynthesis protein ENP2): involved in, IMP PMID:24357410; IBA
- UTP8 (Utp8p): involved in, IMP PMID:12068309
- RPS8A (40S ribosomal protein eS8 RPS8A): involved in, IGI with RPS8B PMID:16246728; IEA

Complexes and other annotated entities (1):
- FAL1-SGD1 complex: involved in, IMP PMID:31994962

Further genes annotated to more specific terms (36):
BUD23, CDC4, DBP8, EMG1, ENP1, ESF2, FCF2, KRI1, KRR1, LOC1, MPP10, MRD1, NOC4, NOP58, NOP9, PNO1, POP1, RCL1, ROK1, RPS0A, RPS0B, RPS18A, RPS18B, RPS21A, RPS21B,
RRP5, RRP9, RRS1, SNR10, SNR17A, SNR17B, TOM1, UTP11, UTP14, UTP18, UTP20

Identifier: GO:0000462
Parent terms: is a maturation of SSU-rRNA
Child terms with annotated genes: endonucleolytic cleavage in ITS1 to separate SSU-rRNA from 5.8S rRNA and LSU-rRNA from tricistronic rRNA transcript (SSU-rRNA, 5.8S rRNA, LSU-rRNA) (48); endonucleolytic cleavage to generate mature 3'-end of SSU-rRNA from (SSU-rRNA, 5.8S rRNA, LSU-rRNA) (5); endonucleolytic cleavage to generate mature 5'-end of SSU-rRNA from (SSU-rRNA, 5.8S rRNA, LSU-rRNA) (37); endonucleolytic cleavage in 5'-ETS of tricistronic rRNA transcript (SSU-rRNA, 5.8S rRNA, LSU-rRNA) (35)
